ZNF670 (zinc finger protein 670)
Homo sapiens, ChEA3 tissue library, upper GI

Content: genes co-expressed with the factor in samples of this tissue

Co-expressed genes (300):
RP11-889L3.4, CTC-512J14.1, RP11-54D18.4, RPS24P17, GJC3, IFITM9P, SERTM1, RPS2P55, RPSAP27, RPL7P58, RP1-138B7.4, EIF4A1P9, RP11-552E4.3, PSMC1P3, ABCG4, RPS18P13, KRT8P33, RPL6P8, GPN3, ZNF175, TMEM121, CGA, HMGB1P10, DPY19L2P4, DENND10,
RP11-348H3.5, MLST8, MFAP1, DZIP3, MTCYBP3, HNRNPCP8, RP3-468K18.5, MS4A14, ATP5MGL, NPY1R, NAP1L4P3, RP11-848P1.9, ZSWIM5P2, MRPL49P1, MIS12, GAPDHP44, PPIAP6, RPL21P127, HLA-K, RP1-228P16.7, KRT8P12, CTC-398G3.2, MAGEE1, HLA-F, BEND3P1,
DDX12P, NDC80, PAIP1P1, SLC4A1APP2, RP11-467J12.3, FAM180B, FRG2, POC5, GGN, RP11-17M15.2, PDXP, RPL18AP16, NARS2, CARINH, MRO, ARHGAP42, CH17-39B16.1, DNAJC27, RAC1P4, CENPF, CTD-2063L20.1, RP11-326C3.16, PPY, C1orf146, RPL7AP65,
AC004938.5, GAD2, ZNF112, GPR158, VN1R80P, LSM14A, AC010150.1, ANKRD30BP2, TROAP, RP11-158M2.6, KLHL14, TAF1A, GAGE10, OR10AA1P, AC017081.2, AC243687.1, ZNF644, FOXB1, BCL11B, RP11-307I14.2, TGIF2-RAB5IF, EEF1DP3, ZNF691, PSMC3, RP11-578F21.1,
VBP1, PTCHD3P2, SP9, YEATS4, AP000281.1, CKAP2L, RPL23AP3, RP11-378G13.2, RP11-517P14.7, GSTA5, RP11-22B23.1, DTX4, PGM3, RP11-603B24.1, AC009950.1, TMEM161BP1, RPSAP66, OIP5, NUDT13, RP11-65B23.3, CCNB1, AC139103.1, RP11-512G4.1, DDX43P2, UQCRFS1P2,
USPL1, GBE1, PCMTD1P7, SCML1, SBK1, ZSWIM5P1, UBN1, SNAPC4, NPM1P13, SMCO4, METTL24, RP5-1021I20.4, FAM209B, TXLNA, NPIPA8, AJAP1, PSG11, CCDC25, RORC, HSPD1P8, CTSO, PPP2R5C, RP11-564D11.3, CARD10, TREML2,
RP11-131J4.12, RPL21P42, RP11-296E7.1, OR52A1, ZNF646, SOX17, PDZD9, STK32B, PCP2, RNF182, RP11-548K12.6, FGF22, RPS26P31, RP11-10D7.5, PIPSL, KRT18P5, NUPR1, MPHOSPH6, RP11-1281K21.10, RP11-886H22.1, AC244489.1, LEAP2, AC011043.1, DIPK2A, BORCS8,
IFNW1, RFC3, NBPF13P, GLYATL1P2, ZNF92, ZSCAN5A, CDR2, RP11-498M14.1, SCML2, RP1-190J20.2, AP000436.4, RAP2C, WASHC5, RP11-730B22.1, DEPDC1, BRD7P1, H4C11, MRPL23, FNDC9, OR7A17, MROH2A, MED21, ZNF25, RPS7P8, FBXO43,
LSM5, PLA2G7, CATSPERE, ACER1, SLC4A1APP1, H2AC20, KRT18P61, GTPBP4, FRMD1, RP11-312J18.5, PMS2P10, PHF19, HMGB1P45, COPS7B, AC006011.4, GABRA2, RPL12P28, KCNJ6, ZNF616, HNRNPA1, NDUFAF6, ADGRF2P, NANP, NDUFAF5, RPL35P4,
SLC35F2, ANKRD23, KRTAP4-16, IL17D, ADCY8, SIM1, CTC-281F24.3, CLEC2L, CENPA, XXBAC-B444P24.10, C1orf21, ESYT3, RP11-503N18.5, IL21R, SWI5, C16orf82, PABPC1L, GSTM4, KIF22, EHD4, HLA-J, B4GALNT4, GNPDA2, RP11-214K3.25, RPL30P11,
TLR10, LTBP3, RPS16P8, ALG10, TEX21P, OR6M2P, AP000350.6, CYLC2, ZWILCH, CTD-2515H24.1, CDH15, RP11-492I2.1, RAD51AP1P1, NAXE, LL0XNC01-116E7.1, PHF7, MPZL1, CLCN4, CKLF, SEPTIN14P12, TNFSF18, TSR1, SLC35G1, MRTO4, CTB-85P21.1,
RP11-182N22.7, POPDC2, ORMDL1, RP11-114H23.3, ZNF346, RPS4XP7, LST1, PPIEL, AC004019.10, CLEC18B, C9orf153, NPM1P25, SSC4D, ZNF189, KMT5A, AC107982.4, KIF18A, CACNG3, TTLL13, KIF2C, RPS27P18, RIPPLY2, TSPOAP1, RP11-449H3.3, AC108868.3
